PSAT1 (Homo sapiens): relations recorded in curated interaction databases

PSAT1 interacts with AARS1 (HPRD) [PMID 16263121]; ABCC6 (BioGRID) [PMID 29704455]; ACAT2 (BioGRID) [PMID 22939629]; ACTG1 (HPRD) [PMID 16263121]; ACTN1 (HPRD) [PMID 16263121]; AHCYL1 (BioGRID) [PMID 22939629]; ALDOA (HPRD) [PMID 16263121]; APP (BioGRID) [PMID 21832049]; ARF4 (BioGRID) [PMID 26344197]; ARF5 (BioGRID) [PMID 26344197]; ATXN3 (BioGRID) [PMID 30455355]; BAG1 (BioGRID) [PMID 34428256]; BAG3 (BioGRID) [PMID 23824909]; BAP1 (BioGRID) [PMID 35446349]; BIRC3 (BioGRID) [PMID 30948266]; BSG (BioGRID) [PMID 34709727]; CAB39 (BioGRID) [PMID 26344197]; CALR (IntAct) [PMID 32814053]; CCNF (BioGRID) [PMID 33729478, 36114006]; CDC42 (BioGRID) [PMID 31478661]; CDH1 (IntAct) [PMID 32814053]; CDK2 (BioGRID) [PMID 21319273]; CEBPE (IntAct/BioGRID) [PMID 21988832]; CFTR (IntAct) [PMID 36012204]; CLTA (BioGRID) [PMID 35271311].
PSAT1 interacts with COPA (BioGRID) [PMID 35271311]; COPE (BioGRID) [PMID 27684187, 35271311]; CUL4A (BioGRID) [PMID 32235678]; DAZAP1 (BioGRID) [PMID 26344197]; DLST (IntAct) [PMID 32814053]; E2F1 (BIND) [PMID 12808131]; EEF2 (HPRD) [PMID 16263121]; EIF3H (HPRD) [PMID 16263121]; EIF3M (HPRD) [PMID 16263121]; FASN (HPRD) [PMID 16263121]; FGD5 (BioGRID) [PMID 33762435]; FGFR1 (IntAct/BioGRID) [PMID 35384245]; FH (BioGRID) [PMID 22939629]; FLNA (HPRD) [PMID 16263121]; GAPDH (HPRD) [PMID 16263121]; GNAI2 (HPRD) [PMID 16263121]; HMGN5 (BioGRID) [PMID 35271311]; HNF4A (BIND) [PMID 14988562]; HNRNPL (BioGRID) [PMID 28611215]; HPRT1 (BioGRID) [PMID 22863883]; HSP90AA1 (BioGRID) [PMID 16263121]; HSP90AB1 (IntAct/BioGRID/HPRD) [PMID 16263121]; HSPA1A (HPRD) [PMID 16263121]; HSPA1B (HPRD) [PMID 16263121]; HSPB1 (BioGRID) [PMID 26344197].
PSAT1 interacts with HSPG2 (BioGRID) [PMID 26344197]; HSPH1 (HPRD) [PMID 16263121]; IARS2 (HPRD) [PMID 16263121]; ILF3 (BioGRID) [PMID 31772275]; JUP (BioGRID) [PMID 27684187]; KEAP1 (IntAct) [PMID 34591642]; KYNU (BioGRID) [PMID 26344197]; LDHA (HPRD) [PMID 16263121]; LMTK3 (IntAct/BioGRID) [PMID 35384245]; MAP2K1 (BioGRID) [PMID 27684187]; MAP3K7 (IntAct/BioGRID) [PMID 32707033]; MAPK6 (IntAct/BioGRID) [PMID 21900206]; MAPT (IntAct) [PMID 35063084]; MAX (BIND) [PMID 12808131]; MDH1 (HPRD) [PMID 16263121]; MOCOS (BioGRID) [PMID 26344197]; MPRIP (IntAct/BioGRID) [PMID 26186194, 28514442]; MSX2 (BioGRID) [PMID 35356984]; MTHFD1 (HPRD) [PMID 16263121]; MYC (BIND) [PMID 12808131]; MYG1 (HPRD) [PMID 16263121]; MYH9 (HPRD) [PMID 16263121]; MYLK (IntAct/BioGRID) [PMID 32707033]; NAA40 (BioGRID) [PMID 33916271]; NANS (HPRD) [PMID 16263121].
PSAT1 interacts with NCAPH (BioGRID) [PMID 35271311]; NEK7 (IntAct) [PMID 32814053]; NFE2L2 (IntAct) [PMID 34591642]; NTRK1 (BioGRID) [PMID 25921289]; NUMA1 (HPRD) [PMID 16263121]; PARP1 (BioGRID) [PMID 35013556]; PCBP1 (BioGRID) [PMID 26344197]; PGK1 (HPRD) [PMID 16263121]; PHGDH (BioGRID) [PMID 26344197]; PINK1 (BioGRID) [PMID 31300519]; PKM (HPRD) [PMID 16263121]; PNP (BioGRID) [PMID 22863883]; PPID (BioGRID) [PMID 22863883]; PRKCE (IntAct/BioGRID) [PMID 31980649]; PRKDC (HPRD) [PMID 16263121]; PRKN (BioGRID) [PMID 35256949, 35509820]; PSMB5 (HPRD) [PMID 16263121]; PSMD10 (IntAct/BioGRID) [PMID 21988832]; PTPRA (IntAct/BioGRID) [PMID 27880917]; RAC1 (BioGRID) [PMID 22939629, 26344197]; RBM39 (BioGRID) [PMID 28302793]; RPL5 (HPRD) [PMID 16263121]; RPL7 (HPRD) [PMID 16263121]; RPLP0 (HPRD) [PMID 16263121]; RPS3A (HPRD) [PMID 16263121].
PSAT1 interacts with RPS4X (HPRD) [PMID 16263121]; RPS6 (HPRD) [PMID 16263121]; RPSA (HPRD) [PMID 16263121]; SAR1B (BioGRID) [PMID 35271311]; SCARB2 (IntAct/BioGRID) [PMID 30833792]; SCP2 (BioGRID) [PMID 35831314]; SERF2 (HPRD) [PMID 16263121]; SGPL1 (BioGRID) [PMID 26344197]; SH2D3C (IntAct/BioGRID) [PMID 31980649]; SHTN1 (BioGRID) [PMID 22939629]; SMARCB1 (IntAct) [PMID 30108113]; SPDL1 (BioGRID) [PMID 30258100]; SPTAN1 (HPRD) [PMID 16263121]; STAT6 (BioGRID) [PMID 22939629]; TAF1 (BIND) [PMID 12808131]; TAGLN2 (BioGRID) [PMID 26344197]; TALDO1 (BioGRID) [PMID 22939629]; TCP1 (HPRD) [PMID 16263121]; THADA (BioGRID) [PMID 22939629]; TIMP2 (IntAct) [PMID 17353931]; TNIK (IntAct) [PMID 17353931]; TPM3 (HPRD) [PMID 16263121]; TRAF3 (BioGRID) [PMID 34745083]; TRIM67 (BioGRID) [PMID 36215168]; TTC1 (BioGRID) [PMID 22939629].
PSAT1 interacts with TUBB6 (BioGRID) [PMID 22939629]; UBA1 (HPRD) [PMID 16263121]; UBC (BioGRID) [PMID 16196087]; UFM1 (BioGRID) [PMID 26344197]; VCP (BioGRID) [PMID 35562734]; VIRMA (BioGRID) [PMID 29507755]; XPO1 (HPRD) [PMID 16263121]; ZDHHC5 (IntAct) [PMID 31402609]; ZRANB1 (BioGRID) [PMID 35944360].